# 15901920-Table4

Organism: Homo sapiens
Source: Harmonizome dataset GeneSigDB Published Gene Signatures
Set type: PubMedID
Association: gene-PubMedID associations by PubMedID of publication reporting gene signature
Measurement: association by data aggregation

Genes (28):
CALB2, CAPN6, CPA1, CREG1, CTSC, CYP11A1, CYP17A1, DHCR7, EGLN3, GJA5, GSTA1, GSTM2, HAO2, HBE1, HMGCS1, HMGCS2, IL4R, KCNJ8, LHCGR, LPAR1, PGR, PLPP2, S100G, SCARB1, SLC16A1,
SLC2A1, SRPX, STAR

Study: PMID:15901920
Link: http://genesigdb.org/genesigdb/signaturedetail.jsp?signatureId=15901920-Table4
